Organism: Homo sapiens
Source: miEAA, NPInter mature

microRNAs (24):
- hsa-miR-518c-3p
- hsa-miR-106b-3p
- hsa-miR-1299
- hsa-miR-200c-3p
- hsa-miR-4299
- hsa-miR-1237-3p
- hsa-miR-1205
- hsa-miR-553
- hsa-miR-875-3p
- hsa-miR-548g-3p
- hsa-miR-374b-3p
- hsa-miR-582-3p
- hsa-miR-3065-3p
- hsa-miR-548a-5p
- hsa-miR-149-3p
- hsa-miR-885-3p
- hsa-miR-548w
- hsa-miR-548i
- hsa-miR-138-2-3p
- hsa-miR-409-3p
- hsa-miR-3130-3p
- hsa-miR-548l
- hsa-miR-548c-3p
- hsa-miR-3176

microRNA set: ELP4
